Set: FGFR4
Species: Homo sapiens
Database: Harmonizome dataset Pathway Commons Protein-Protein Interactions
Description: fibroblast growth factor receptor 4. The protein encoded by this gene is a member of the fibroblast growth factor receptor family, where amino acid sequence is highly conserved between members and throughout evolution. FGFR family members differ from one another in their ligand affinities and tissue distribution. A full-length representative protein would consist of an extracellular region, composed of three immunoglobulin-like domains, a single hydrophobic membrane-spanning segment and a cytoplasmic tyrosine kinase domain. The extracellular portion of the protein interacts with fibroblast growth factors, setting in motion a cascade of downstream signals, ultimately influencing mitogenesis and differentiation. The genomic organization of this gene, compared to members 1-3, encompasses 18 exons rather than 19 or 20. Although alternative splicing has been observed, there is no evidence that the C-terminal half of the IgIII domain of this protein varies between three alternate forms, as indicated for members 1-3. This particular family member preferentially binds acidic fibroblast growth factor and, although its specific function is unknown, it is overexpressed in gynecological tumor samples, suggesting a role in breast and ovarian tumorigenesis. [provided by RefSeq, Jul 2008] (NCBI Entrez Gene Database, 2264)
Link: http://www.ncbi.nlm.nih.gov/gene/2264
Set type: interacting protein
Association: protein-protein associations from low-throughput or high-throughput protein-protein interaction data
Measurement: association by data aggregation

Genes (200):
ABI1, ABI2, AFF1, AFF3, AFF4, AIP, AKT1, AKT2, AKT3, AXL, B2M, BAIAP2, BCR, BRK1, BTC, BTK, CCNT1, CCNT2, CD19, CD247, CD28, CD3G, CD80, CD86, CDC37,
CDH2, CDK12, CDK15, CDK9, CEP43, CNTRL, CPSF6, CUX1, CYFIP2, EGF, EGFR, EPHA4, ERBB2, ERBB3, ERBB4, EREG, FCGR1A, FCGR2A, FCGR3A, FGF1, FGF10, FGF11, FGF12, FGF13, FGF14,
FGF16, FGF17, FGF18, FGF19, FGF2, FGF20, FGF22, FGF23, FGF3, FGF4, FGF5, FGF6, FGF7, FGF8, FGF9, FGFR1OP2, FKBP5, FRS2, FRS3, FYN, GAB1, GAB2, GNB1, GNB2, GNB3,
GNB4, GNB5, GNG10, GNG11, GNG12, GNG13, GNG2, GNG3, GNG4, GNG5, GNG7, GNG8, GNGT1, GNGT2, GRAP2, GRB2, HBEGF, HEXIM1, HEXIM2, HLA-E, HRAS, HSP90AA1, HSP90AB1, IGHG1, IGHG2,
IGHG3, IGHG4, IGKC, IGKV1-5, IGKV4-1, IGLC1, IGLC2, IGLC3, IGLC6, IRS1, IRS2, ITK, KDR, KIT, KITLG, KL, KLB, KLRC2, KLRD1, KLRK1, KRAS, LARP7, LAT, LAT2, LCK,
LCP2, LRRFIP1, MAPK1, MAPK3, MEPCE, MLLT1, MLLT3, MMP14, MYO18A, NCKAP1, NRAS, NRG1, NRG2, NRG3, NRG4, PDGFA, PDGFB, PDGFRA, PDGFRB, PDPK1, PIK3AP1, PIK3CA, PIK3CB, PIK3CD, PIK3CG,
PIK3R1, PIK3R2, PIK3R3, PIK3R5, PIK3R6, PIP5K1A, PIP5K1B, PIP5K1C, PKM, PLCG1, PLCG2, PRKCA, PRKCB, PRKCD, PRKCE, PRKCG, PRKCH, PRKCI, PRKCQ, PRKCZ, PTPN11, RAC1, RHOA, SH2D2A, SHC1,
SOS1, SPRY1, SPRY2, SPRY3, SPRY4, SRC, STAT1, STAT3, SYK, TEC, TRAP1, TRAT1, TREM2, TRIM24, TXK, TYROBP, UBC, VAV1, VAV2, VAV3, VEGFA, WASF1, WASF2, WASF3, ZMYM2
